AUTOIMMUNE DISEASE, MULTISYSTEM, INFANTILE-ONSET, 2
Homo sapiens, DisGeNET, all sources

UMLS: C4310768
Class: Disease or Syndrome

Score 0.3 or more (1):
- ZAP70 (zeta chain of T cell receptor associated protein kinase 70)

Score 0.1 to 0.3 (81):
- ADCY7 (adenylate cyclase 7)
- ALDH2 (aldehyde dehydrogenase 2 family member)
- CAMK4 (calcium/calmodulin dependent protein kinase IV)
- DAG1 (dystroglycan 1)
- FAP (fibroblast activation protein alpha)
- FLT3 (fms related receptor tyrosine kinase 3)
- FUT2 (fucosyltransferase 2 (H blood group))
- GPR35 (G protein-coupled receptor 35)
- IL2RA (interleukin 2 receptor subunit alpha)
- IRF5 (interferon regulatory factor 5)
- JAK1 (Janus kinase 1)
- LPP (LIM domain containing preferred translocation partner in lipoma)
- SMAD3 (SMAD family member 3)
- NTRK1 (neurotrophic receptor tyrosine kinase 1)
- TNFRSF11B (TNF receptor superfamily member 11b)
- PSMD5 (proteasome 26S subunit, non-ATPase 5)
- PTPN2 (protein tyrosine phosphatase non-receptor type 2)
- RAB5B (RAB5B, member RAS oncogene family)
- RAB5C (RAB5C, member RAS oncogene family)
- SLC22A5 (solute carrier family 22 member 5)
- STAT4 (signal transducer and activator of transcription 4)
- SUOX (sulfite oxidase)
- TG (thyroglobulin)
- TPO (thyroid peroxidase)
- TYK2 (tyrosine kinase 2)
- UBE2L3 (ubiquitin conjugating enzyme E2 L3)
- CCN4 (cellular communication network factor 4)
- SH2D2A (SH2 domain containing 2A)
- ELMO1 (engulfment and cell motility 1)
- TNFSF15 (TNF superfamily member 15)
- SH2B3 (SH2B adaptor protein 3)
- RASGRP1 (RAS guanyl releasing protein 1)
- PLXNC1 (plexin C1)
- DLEU1 (deleted in lymphocytic leukemia 1)
- VAV3 (vav guanine nucleotide exchange factor 3)
- CD226 (CD226 molecule)
- ATXN2L (ataxin 2 like)
- FNBP1 (formin binding protein 1)
- ADGRL2 (adhesion G protein-coupled receptor L2)
- CRB1 (crumbs cell polarity complex component 1)
- TMEM131 (transmembrane protein 131)
- PTPN22 (protein tyrosine phosphatase non-receptor type 22)
- IGF2-AS (IGF2 antisense RNA)
- UBASH3A (ubiquitin associated and SH3 domain containing A)
- ATG16L1 (autophagy related 16 like 1)
- ZMIZ1 (zinc finger MIZ-type containing 1)
- ARHGAP31 (Rho GTPase activating protein 31)
- PLEKHA1 (pleckstrin homology domain containing A1)
- BACH2 (BACH transcriptional regulator 2)
- ERAP2 (endoplasmic reticulum aminopeptidase 2)
- CARD9 (caspase recruitment domain family member 9)
- ANKRD55 (ankyrin repeat domain 55)
- ARID5B (AT-rich interaction domain 5B)
- NEURL4 (neuralized E3 ubiquitin protein ligase 4)
- NKD1 (NKD inhibitor of Wnt signaling pathway 1)
- KCNH7 (potassium voltage-gated channel subfamily H member 7)
- ANKRD30A (ankyrin repeat domain 30A)
- C1QTNF6 (C1q and TNF related 6)
- RMI2 (RecQ mediated genome instability 2)
- LRRK2 (leucine rich repeat kinase 2)
- CPT1C (carnitine palmitoyltransferase 1C)
- IL23R (interleukin 23 receptor)
- PUS10 (pseudouridine synthase 10)
- MB21D2 (Mab-21 domain containing 2)
- SPATA13 (spermatogenesis associated 13)
- CUTALP (cutA divalent cation tolerance like, pseudogene)
- CCDC88B (coiled-coil and HOOK domain protein 88B)
- LURAP1L (leucine rich adaptor protein 1 like)
- C12orf42 (chromosome 12 open reading frame 42)
- LINC02649 (long independently transcribed non-coding RNA 2649)
- C1orf141 (chromosome 1 open reading frame 141)
- CARINH (colitis associated IRF1 antisense regulator of intestinal homeostasis)
- INS-IGF2 (INS-IGF2 readthrough)
- AHI1-DT (AHI1 divergent transcript)
- MIR3681HG (MIR3681 host gene)
- LINC01250 (long independently transcribed non-coding RNA 1250)
- LINC00824 (long independently transcribed non-coding RNA 824)
- PTCSC2 (papillary thyroid carcinoma susceptibility candidate 2)
- LINC00993 (long independently transcribed non-coding RNA 993)
- LINC02341 (long independently transcribed non-coding RNA 2341)
- LINC02357 (long independently transcribed non-coding RNA 2357)
